Organism: Xenopus laevis
Source: Alliance of Genome Resources disease annotations
Evidence codes: IEA electronic annotation

Associated genes (1):
- slc25a21.L (solute carrier family 25 (mitochondrial oxoadipate carrier), member 21 L homeolog): implicated via orthology, IEA based on SLC25A21 (Hsa)

Disease: mitochondrial DNA depletion syndrome 18
A mitochondrial DNA depletion syndrome characterized by early onset progressive weakness, atrophy of the distal limb muscles, and multiple mitochondrial oxidative phosphorylation deficiencies that has material basis in homozygous mutation in the SLC25A21 gene on chromosome 14q11.3.
Identifier: DOID:0070449
Synonyms: MTDPS18; SLC25A21-RELATED CONDITION
Parent terms: is a autosomal recessive disease; is a mitochondrial DNA depletion syndrome
